combined oxidative phosphorylation deficiency 6
Homo sapiens, Alliance of Genome Resources disease annotations

A combined oxidative phosphorylation deficiency that has material basis in hemizygous mutation in the AIFM1 gene on chromosome Xq26.1.

Identifier: DOID:0111502
Synonyms: COXPD6; mitochondrial encephalomyopathy due to combined oxidative phosphorylation defect 6; mitochondrial encephalomyopathy due to COXPD6; severe X-linked mitochondrial encephalomyopathy; X-linked mitochondrial encephalomyopathy
Parent terms: is a combined oxidative phosphorylation deficiency; is a X-linked recessive disease; is a mitochondrial encephalomyopathy
Evidence codes: IAGP association of genotype and phenotype

Associated genes (1):
- AIFM1 (apoptosis inducing factor mitochondria associated 1): implicated, IAGP
